keratohyalin granule
Mus musculus, Gene Ontology annotations

A cytoplasmic, non-membrane bound granule of, at least, keratinocyte. Associated to keratin intermediate filaments and partially crosslinked to the cell envelope.

Identifier: GO:0036457
Parent terms: is a cellular anatomical structure; part of cytoplasm
Aspect: cellular component
Evidence codes: IBA biological aspect of ancestor; IDA direct assay; ISO sequence orthology

Genes annotated directly (4):
- Cela2a (chymotrypsin-like elastase family, member 2A): located in, ISO
- Flg (filaggrin): is active in, IDA PMID:26644517 | located in, IDA PMID:37115925; IDA (part of epidermis) PMID:6174530
- Flg2 (filaggrin family member 2): is active in, IBA
- Hrnr (hornerin): is active in, IBA | located in, ISO
